# Lung v1-L2-Myofibroblast

Organism: Homo sapiens
Source: Enrichr library Azimuth 2023
Set type: marker genes of a cell type
Resource: https://azimuth.hubmapconsortium.org/

Genes (9):
TGFBI, COL12A1, COL3A1, COL1A2, ITGBL1, ASPN, CTHRC1, COL6A3, LTBP1
